Organism: Mus musculus
Source: miEAA, miRWalk GO mature

microRNAs (63):
mmu-miR-451a, mmu-miR-139-5p, mmu-miR-103-3p, mmu-miR-541-5p, mmu-miR-471-5p, mmu-miR-449a-5p, mmu-miR-34b-5p, mmu-miR-128-3p, mmu-miR-200a-3p, mmu-let-7c-5p, mmu-miR-124-3p, mmu-miR-136-5p, mmu-miR-93-5p, mmu-miR-340-5p, mmu-miR-141-3p, mmu-miR-219a-5p, mmu-miR-148a-3p, mmu-miR-145a-5p, mmu-miR-181a-5p, mmu-miR-122-5p, mmu-miR-101a-3p, mmu-miR-27b-3p, mmu-miR-7b-5p, mmu-miR-7578, mmu-miR-146a-5p,
mmu-miR-466h-5p, mmu-miR-9-5p, mmu-miR-206-3p, mmu-miR-223-3p, mmu-miR-19b-3p, mmu-miR-26a-5p, mmu-miR-34a-5p, mmu-miR-155-5p, mmu-miR-200b-3p, mmu-miR-362-5p, mmu-miR-455-3p, mmu-miR-16-5p, mmu-miR-96-5p, mmu-miR-30e-5p, mmu-miR-709, mmu-miR-18a-5p, mmu-miR-190a-5p, mmu-miR-324-3p, mmu-miR-203-3p, mmu-miR-758-3p, mmu-miR-149-5p, mmu-miR-92a-3p, mmu-miR-15a-5p, mmu-miR-17-5p, mmu-miR-24-3p,
mmu-miR-297a-5p, mmu-miR-1a-3p, mmu-miR-23b-3p, mmu-miR-486a-5p, mmu-miR-140-5p, mmu-miR-134-5p, mmu-miR-433-3p, mmu-miR-142a-3p, mmu-miR-133a-3p, mmu-miR-425-5p, mmu-miR-301b-3p, mmu-miR-200c-3p, mmu-miR-429-3p

microRNA set: GO0003690 double stranded dna binding
